# PMC4403042-emmm0007-0394-sd1.xlsx-Sheet1-UP In CT

Organism: Homo sapiens
Source: Enrichr library Rummagene signatures
Set type: gene sets mined from supplementary tables of open-access papers
Resource: https://rummagene.com/

Labelled up (109):
- AHNAK (AHNAK nucleoprotein)
- PCDH20 (protocadherin 20)
- CKM (creatine kinase, M-type)
- BMPER (BMP binding endothelial regulator)
- ABLIM1 (actin binding LIM protein 1)
- TMEM71 (transmembrane protein 71)
- IFIT1B (interferon induced protein with tetratricopeptide repeats 1B)
- AHNAK2 (AHNAK nucleoprotein 2)
- COBLL1 (cordon-bleu WH2 repeat protein like 1)
- CYP27A1 (cytochrome P450 family 27 subfamily A member 1)
- SGCE (sarcoglycan epsilon)
- ERBB3 (erb-b2 receptor tyrosine kinase 3)
- KCNJ8 (potassium inwardly rectifying channel subfamily J member 8)
- LAMB1 (laminin subunit beta 1)
- GUCY1A1 (guanylate cyclase 1 soluble subunit alpha 1)
- VCAN (versican)
- UBE2E2 (ubiquitin conjugating enzyme E2 E2)
- CACHD1 (cache domain containing 1)
- ACTN3 (actinin alpha 3)
- PRDM16 (PR/SET domain 16)
- MTUS1 (microtubule associated scaffold protein 1)
- MYCN (MYCN proto-oncogene, bHLH transcription factor)
- CHN1 (chimerin 1)
- NAV1 (neuron navigator 1)
- IFIT1 (interferon induced protein with tetratricopeptide repeats 1)
- MASP1 (MBL associated serine protease 1)
- PYROXD2 (pyridine nucleotide-disulphide oxidoreductase domain 2)
- ODAM (odontogenic, ameloblast associated)
- ADAMTS19 (ADAM metallopeptidase with thrombospondin type 1 motif 19)
- UBE2E1 (ubiquitin conjugating enzyme E2 E1)
- JPH1 (junctophilin 1)
- TSPAN32 (tetraspanin 32)
- HEY2 (hes related family bHLH transcription factor with YRPW motif 2)
- FZD1 (frizzled class receptor 1)
- NET1 (neuroepithelial cell transforming 1)
- TLE4 (TLE family member 4, transcriptional corepressor)
- KCTD12 (potassium channel tetramerization domain containing 12)
- SLC30A3 (solute carrier family 30 member 3)
- KEL (Kell metallo-endopeptidase (Kell blood group))
- FRZB (frizzled related protein)
- CITED2 (Cbp/p300 interacting transactivator with ED-rich tail 2)
- FZD8 (frizzled class receptor 8)
- RHOQ (ras homolog family member Q)
- RALYL (RALY RNA binding protein like)
- A4GALT (alpha 1,4-galactosyltransferase (P1PK blood group))
- TNFRSF19 (TNF receptor superfamily member 19)
- SH3GL3 (SH3 domain containing GRB2 like 3, endophilin A3)
- TF (transferrin)
- STXBP6 (syntaxin binding protein 6)
- S100A4 (S100 calcium binding protein A4)
- PNCK (pregnancy up-regulated nonubiquitous CaM kinase)
- HAND1 (heart and neural crest derivatives expressed 1)
- ENTREP1 (endosomal transmembrane epsin interactor 1)
- PKP2 (plakophilin 2)
- MYL2 (myosin light chain 2)
- LRRC49 (leucine rich repeat containing 49)
- LAMA4 (laminin subunit alpha 4)
- SPOCK2 (SPARC (osteonectin), cwcv and kazal like domains proteoglycan 2)
- AP1S2 (adaptor related protein complex 1 subunit sigma 2)
- TGFBR2 (transforming growth factor beta receptor 2)
- PANX2 (pannexin 2)
- VCAM1 (vascular cell adhesion molecule 1)
- NPNT (nephronectin)
- PEG10 (paternally expressed 10)
- DLC1 (DLC1 Rho GTPase activating protein)
- TSHZ2 (teashirt zinc finger homeobox 2)
- COL2A1 (collagen type II alpha 1 chain)
- IRX4 (iroquois homeobox 4)
- CORIN (corin, serine peptidase)
- PACRG (parkin coregulated)
- PLXDC2 (plexin domain containing 2)
- ADGRG2 (adhesion G protein-coupled receptor G2)
- BTAF1 (B-TFIID TATA-box binding protein associated factor 1)
- LRRN3 (leucine rich repeat neuronal 3)
- FGF18 (fibroblast growth factor 18)
- PTPRE (protein tyrosine phosphatase receptor type E)
- PLCXD3 (phosphatidylinositol specific phospholipase C X domain containing 3)
- RSPO3 (R-spondin 3)
- FHL2 (four and a half LIM domains 2)
- MYH7 (myosin heavy chain 7)
- FHOD3 (formin homology 2 domain containing 3)
- EMILIN2 (elastin microfibril interfacer 2)
- KRT19 (keratin 19)
- PTPRD (protein tyrosine phosphatase receptor type D)
- SORBS2 (sorbin and SH3 domain containing 2)
- GRB14 (growth factor receptor bound protein 14)
- NUP62CL (nucleoporin 62 C-terminal like)
- MMP23B (matrix metallopeptidase 23B)
- COL22A1 (collagen type XXII alpha 1 chain)
- TRIM9 (tripartite motif containing 9)
- NLGN1 (neuroligin 1)
- PDGFD (platelet derived growth factor D)
- MTUS2 (microtubule associated scaffold protein 2)
- LRATD2 (LRAT domain containing 2)
- ART3 (ADP-ribosyltransferase 3 (inactive))
- SORCS1 (sortilin related VPS10 domain containing receptor 1)
- TMEM163 (transmembrane protein 163)
- CTSC (cathepsin C)
- PYGL (glycogen phosphorylase L)
- MLIP (muscular LMNA interacting protein)
- TSPAN5 (tetraspanin 5)
- CAV1 (caveolin 1)
- MOXD1 (monooxygenase DBH like 1)
- GADL1 (GAD like acidic amino acid decarboxylase 1)
- ALB (albumin)
- ALAS2 (5'-aminolevulinate synthase 2)
- SLC1A3 (solute carrier family 1 member 3)
- FGF9 (fibroblast growth factor 9)
- SLC1A4 (solute carrier family 1 member 4)

Study: PMC4403042
